Organism: Homo sapiens
Source: Enrichr library Rare Diseases GeneRIF ARCHS4 Predictions
Set type: genes associated with a disease
Resource: https://www.ncbi.nlm.nih.gov/gene/about-generif

Genes (200):
ABCA7 ABTB1 ACAP1 ADAM8 ADCY7 ADGRE5 AKNA ALOX5 AOAH AP5B1 APBB1IP APOBR AQP9 ARAP1 ARHGAP25 ARHGAP27 ARHGAP30 ARHGAP4 ARHGAP45 ARHGAP9 ARHGEF1 ARRB2 ATG16L2 ATP2A3 BCL3
BTN3A1 CCDC69 CCDC88B CD37 CD4 CD48 CD53 CD79A CDC42SE1 CFP CORO1A CSF2RB CSK CTDSP1 CTSS CYBA CYBC1 CYTH1 CYTH4 DEF6 DENND1C DENND4B DOCK2 DOCK8 DOK3
DPEP2 EFHD2 EHBP1L1 ELF4 EVI2B FERMT3 FGD2 FGD3 FGR FMNL1 FNBP1 GBP2 GMIP GNAI2 GPSM3 GRK2 GRK6 HCK HCLS1 HLA-A HLA-B HLA-C HLA-DRB1 HLA-E ICAM3
IKZF1 IL10RA IL16 IL17RA IL4R IL6R INPP5D IRF1 IRF5 IRF9 ITGAX JAK3 KLF13 LAPTM5 LCP1 LCP2 LGALS9 LILRB1 LILRB2 LILRB3 LIMD2 LITAF LRCH4 LRRC25 LSP1
LYN MAN2B1 MAP4K1 MGAT1 MOB3A MPEG1 MX2 MYO1F MYO1G MYO9B NADK NBEAL2 NCF1 NCF1B NCF1C NCF2 NCF4 NCKAP1L NFAM1 NFKB2 NLRC5 NOD2 OAS2 OGFR OSCAR
PARP10 PARVG PIK3AP1 PIK3CD PIK3R5 PILRA PLCB2 PLEKHO2 PPM1M PPP1R18 PRKCD PRMT2IP PSD4 PSTPIP1 PTAFR PTK2B PTPN6 RAC2 RAPGEF1 RASAL3 RASGRP2 RASSF5 RELB RGS14 RHOG
RIN3 RNF166 RPS6KA1 RUNX3 SASH3 SBNO2 SECTM1 SELPLG SH3BP1 SHKBP1 SIGLEC9 SIPA1 SMAP2 SPI1 STAT5B STAT6 STK40 STX11 STXBP2 SUN2 SYK TAP1 TBC1D10C TCIRG1 TEP1
TFEB TGFB1 THEMIS2 TLR2 TLR8 TMC6 TMC8 TNFRSF14 TNFRSF1B TNIP1 TRAPPC14 TRIM22 TRIM25 TYK2 TYMP UBA7 UNC13D UNC93B1 VASP VAV1 VSIR WAS WIPF1 XXBAC-BPG246D15.9 ZDHHC18

Gene list: IgM deficiency
